Organism: Pseudomonas aeruginosa PAO1
Source: Gene Ontology annotations
Aspect: biological process
Evidence codes: IEA electronic annotation

Genes annotated directly (1):
- PA1516 (hypothetical protein): involved in, IEA

GO term: urate catabolic process
The chemical reactions and pathways resulting in the breakdown of urate, the anion of uric acid, 2,6,8-trioxypurine.
Identifier: GO:0019628
Synonyms: urate breakdown; urate catabolism; urate degradation; uric acid catabolic process
Parent terms: is a small molecule catabolic process; is a urate metabolic process; is a purine-containing compound catabolic process
